# uterine disease

Organism: Xenopus tropicalis
Source: Alliance of Genome Resources disease annotations
Further genes annotated only to more specific terms: 337
Evidence codes: IEA electronic annotation

A female reproductive system disease that is located in the uterus.

Associated genes (6):
- kdrl (kinase insert domain receptor like): marker via orthology, IEA based on FLT1 (Hsa)
- LOC116408900 (progesterone receptor-like): implicated via orthology, IEA based on PGR (Hsa)
- nkx2-1 (NK2 homeobox 1): implicated via orthology, IEA based on NKX2-1 (Hsa)
- pdgfra (platelet derived growth factor receptor alpha): marker via orthology, IEA based on PDGFRA (Hsa)
- pgr (progesterone receptor): implicated via orthology, IEA based on PGR (Hsa)
- tert (telomerase reverse transcriptase): marker via orthology, IEA based on TERT (Hsa)

Identifier: DOID:345
Synonyms: uterine diseases
Parent terms: is a female reproductive system disease
Child terms with annotated genes: McKusick-Kaufman syndrome (1); endometritis (4); endometrial disease (194); adhesions of uterus (3); cervix disease (189); endometriosis of uterus (2); placenta disease (35); Uterine Neoplasms (309)
